# Syringomyelia

Organism: Homo sapiens
Source: Enrichr library DisGeNET
Set type: genes associated with a disease
Resource: https://www.disgenet.org

Genes (13):
ABCA1 ACY1 CD38 COL1A1 DDR2 DKK1 FGFR2 HEATR6 NFIA NOTCH3 RUNX2 SETD2 VDR
